Organism: Homo sapiens
Source: Enrichr library Rummagene signatures
Set type: gene sets mined from supplementary tables of open-access papers
Resource: https://rummagene.com/

Labelled down (216):
ABHD1, ABI3BP, ACTG2, ACYP2, ADAM17, ADCY5, ADCYAP1R1, ADGRB1, AMBN, ANGEL1, ANXA6, ARHGAP23, ARHGAP31, ARID1A, ARID4B, ARL1, ASB6, ATG16L1, BAHCC1, BCR, BMP2, BMPER, BMPR1B, BMPR2, CA12,
CACNA1H, CAMKK1, CBLN1, CCNY, CDA, CDC14A, CDC37L1, CENATAC, CFAP44, CFHR3, CFHR4, CHTF18, CLVS1, CNN1, CNST, COA6, COG7, COL13A1, COL14A1, COL3A1, COMT, CPNE8, CRABP2, CRAMP1, CUL9,
CUX2, CYP2S1, DAB1, DAPK2, DAZAP1, DCN, DDA1, DDX19B, DES, DLGAP4, DMAC2L, DNAAF3, DNAJA4, DNAJC15, DOCK4, DOCK9, EDIL3, EFNB2, EHBP1, ELAVL1, EMC3, EMILIN2, EPHA8, ERGIC3, FAM199X,
FGF11, FHIT, FLT1, FMO4, FRRS1, FUS, GAL, GAP43, GLRX5, GNG2, GPRASP1, GSPT1, HAND1, HDAC4, HOXB9, ICAM1, IGDCC3, IGF2BP1, IGFBPL1, INTS6L, ITSN2, KATNA1, KCNJ12, KCNJ18, KCNQ2,
KCTD2, KEAP1, KIAA1191, LCA5L, LOXL1, LRRC34, MAP1A, MAP4K1, MATK, MED8, MEIS1, MEMO1, METTL8, MRO, MRPL44, MSH3, MSX2, MYH11, MYRIP, NCOA3, NKX1-2, NR0B1, NRG4, NRP1, NRXN3,
OAF, ODF2, OTUD5, PALM3, PCOLCE2, PCSK4, PDE4A, PDE4C, PDZD2, PELP1, PEX6, PGF, PINX1, PLA2G12A, PLAT, POU6F1, PPP1R8, PPP6R3, PRCD, PRMT6, PROSER3, PTCH1, PTGES3, PVALB, RBFOX3,
RBM3, RCC1, RCC2, RFX2, RHBDL3, RNF217, RUVBL2, SC5D, SDAD1, SDK2, SELENBP1, SERTAD4, SH3GL1, SH3RF3, SHISA2, SIX2, SLC22A7, SLC25A33, SLC26A7, SLC35E1, SLC6A9, SMAD6, SMN1, SMN2, SMOC1,
SNAI2, SNX24, SP8, SPATA32, SRSF4, STAB2, STX12, SULF1, SUPT6H, SYTL5, TANC2, TANK, TCEANC2, TEX2, TIAL1, TMEM222, TNNC1, TOR4A, TPM1, TRIM11, TRIM41, TSEN34, TSKU, TVP23B, TVP23C,
TVP23C-CDRT4, UNC119, UNC5B, UNKL, USP2, UVRAG, ZBTB37, ZCCHC12, ZCCHC18, ZFP69, ZHX1, ZIC2, ZMYM4, ZNF362, ZNF446, ZNF880

Gene set: PMC7002300-41388 2019 1065 MOESM2 ESM.xlsx-DOWN-gene
Study: PMC7002300
